# AIDS Dementia Complex

Organism: Homo sapiens
Source: Enrichr library Rare Diseases AutoRIF ARCHS4 Predictions
Set type: genes associated with a disease
Resource: https://amp.pharm.mssm.edu/geneshot/

Genes (200):
TNFAIP2, VAV1, LAPTM5, ELL, MYO9B, LACTB, NPC2, MAPKAPK2, FPR3, ITGAX, GBP2, CD68, OSCAR, FTH1, LYN, AP5B1, IL1RN, PIM3, SIGLEC9, NIPAL4, PIK3R5, LILRA3, MMP9, GRAMD1A, BCL3,
AOAH, IFI35, CASP5, VASP, FLVCR2, CLEC4E, FCGRT, SLAMF1, NFKBIE, NFKB2, APOBR, PLEKHM2, SLC2A6, LILRB4, ARAP1, NPL, OGFR, PFKFB3, KMO, LCP2, SOCS1, RAB7B, LITAF, RSAD2, C5AR1,
LAP3, FTL, IFIT2, CXCL16, NCF2, TRIM25, RNASE1, IRF5, TNFRSF1B, PILRA, CXCL3, IL10, NFKB1, SLC15A3, AQP9, LILRB3, NOD2, DHX58, NINJ1, IL27, TYROBP, C1QA, CH507-9B2.1, TLR8, ACP5,
EMILIN2, IL15RA, TMEM127, CD163, TNF, FCER1G, ARHGAP31, CREG1, MMP19, METRNL, LILRB2, PLEKHO2, THEMIS2, SOCS3, LGMN, RELB, PPP1R18, SBNO2, GPR132, FERMT3, ADGRE2, DRAM1, CTSD, VSIG4, GPR84,
PIK3AP1, CD14, GM2A, MX2, IFNGR2, LILRB1, CTSB, CD4, IL10RA, TYMP, IER3, LAMP1, IFIH1, NEURL3, LILRA6, MSC, ICAM1, SOD2, CCL3L3, MAP2K3, STX11, COXFA4L3, SERPINB2, ADORA2A, HELZ2,
UNC93B1, ACSL1, ACOD1, PSAP, RASSF4, SIGLEC1, RNF19B, TCIRG1, CD274, SPI1, STAB1, C1QC, MAN2B1, CTSS, PTPN1, MOB3C, IL1B, MGAT1, SQOR, AMPD3, CEBPB, SIRPA, ADA2, STK40, TLR2,
CMKLR1, FOLR2, TNIP1, PLEKHO1, GRN, CTSL, LILRB5, IFI30, GRINA, CMPK2, PRKCD, EHD1, CCR1, CCR5, CD86, IFIT3, CYTH4, SLC43A2, TAP1, CSF1R, TRAF1, CCRL2, OASL, CYBB, CTSZ,
CAPG, CHMP4B, TOM1, ZC3H12A, SLAMF7, C3AR1, RHOG, EFHD2, TBXAS1, SRC, TNFRSF14, CYBA, IRAK2, LGALS9, SPHK1, ADPRH, IRF7, GBP1, HCK, LY96, PARP12, CD40, PLAUR, TLR4, TICAM1
